Drysdalia coronoides: curated Gene Ontology annotations
Source: UniProt-GOA
Evidence codes: EXP inferred from experiment; ISS sequence or structural similarity

extracellular region (cellular component, GO:0005576)
- F8J2F6 (Kunitz-type serine protease inhibitor 18): located in, EXP PMID:21133350
- F8J2G5 (Short neurotoxin 342): located in, EXP PMID:21133350
- F8J2G3 (Short neurotoxin 2): located in, EXP PMID:21133350
- F8J2F2 (Long neurotoxin 20): located in, EXP PMID:21133350
- F8J2E6 (Long neurotoxin 31): located in, EXP PMID:21133350
- F8RKW2 (Vespryn-21): located in, EXP PMID:21133350
- F8J2E2 (Long neurotoxin 77): located in, EXP PMID:21133350
- F8J2D7 (Long neurotoxin 43): located in, EXP PMID:21133350
- F8J2E1 (Long neurotoxin 73): located in, EXP PMID:21133350
- F8J2B3 (Long neurotoxin 13): located in, EXP PMID:21133350
- F8RKW5 (Venom nerve growth factor): located in, ISS
- F8J2E5 (Long neurotoxin 469): located in, EXP PMID:21133350
